Gene set: multicellular organismal movement
Species: Homo sapiens
Database: Harmonizome dataset GO Biological Process Annotations 2015
Description: Any physiological process involved in changing the position of a multicellular organism or an anatomical part of a multicellular organism. (Gene Ontology, GO_0050879)
Link: http://amigo.geneontology.org/amigo/term/GO:0050879
Set type: biological process

Genes (13):
- CHRND (cholinergic receptor nicotinic delta subunit)
- CACNA1A (calcium voltage-gated channel subunit alpha1 A)
- VTI1A (vesicle transport through interaction with t-SNAREs 1A)
- ASCL1 (achaete-scute family bHLH transcription factor 1)
- HIPK2 (homeodomain interacting protein kinase 2)
- VPS54 (VPS54 subunit of GARP complex)
- SPR (sepiapterin reductase)
- CHRNA1 (cholinergic receptor nicotinic alpha 1 subunit)
- DRD3 (dopamine receptor D3)
- TSHZ3 (teashirt zinc finger homeobox 3)
- ITPR1 (inositol 1,4,5-trisphosphate receptor type 1)
- CLN8 (CLN8 transmembrane ER and ERGIC protein)
- GIGYF2 (GRB10 interacting GYF protein 2)
